Transcription factor: TP63 (tumor protein p63)
Species: Homo sapiens
Database: DoRothEA
Confidence scale: A (highest, curated) to E (lowest, predicted from motifs or co-expression)

Confidence B, negative mode of regulation (1):
KLF4

Confidence B, positive mode of regulation (18):
- BHLHE40 (basic helix-loop-helix family member e40)
- BMAL1 (basic helix-loop-helix ARNT like 1)
- CDKN1A (cyclin dependent kinase inhibitor 1A)
- FOXN1 (forkhead box N1)
- GRB10 (growth factor receptor bound protein 10)
- KCTD1 (potassium channel tetramerization domain containing 1)
- KIAA1671 (KIAA1671)
- PPARA (peroxisome proliferator activated receptor alpha)
- RGS20 (regulator of G protein signaling 20)
- SERPINB5 (serpin family B member 5)
- SFN (stratifin)
- SYN3 (synapsin III)
- TCF4 (transcription factor 4)
- THSD4 (thrombospondin type 1 domain containing 4)
- TP73 (tumor protein p73)
- VAV3 (vav guanine nucleotide exchange factor 3)
- VDR (vitamin D receptor)
- ZNF750 (zinc finger protein 750)
